# leak channel activity (GO:0022840)

Organism: Caenorhabditis elegans
Source: WormEnrichr library GO Molecular Function 2018
Set type: genes annotated to a Gene Ontology molecular function

Genes (47):
B0310.1, egl-23, sup-9, twk-1, twk-10, twk-11, twk-12, twk-13, twk-14, twk-16, twk-17, twk-18, twk-2, twk-20, twk-21, twk-22, twk-23, twk-24, twk-25, twk-26, twk-28, twk-29, twk-3, twk-30, twk-31,
twk-32, twk-33, twk-34, twk-35, twk-36, twk-37, twk-39, twk-4, twk-40, twk-42, twk-43, twk-44, twk-45, twk-46, twk-47, twk-48, twk-49, twk-5, twk-7, twk-8, twk-9, unc-58
